guanyl-nucleotide exchange factor adaptor activity
Mus musculus, Gene Ontology annotations

The binding activity of a molecule that brings together a guanyl-nucleotide exchange factor and one or more other proteins, permitting them to function in a coordinated way.

Identifier: GO:0005091
Parent terms: is a protein-macromolecule adaptor activity; is a GTPase regulator activity
Aspect: molecular function
Evidence codes: IDA direct assay; IEA electronic annotation; ISO sequence orthology

Genes annotated directly (2):
- Grb2 (growth factor receptor bound protein 2): enables, IDA (directly positively regulates guanyl-nucleotide exchange factor activity) PMID:12354753; IDA (directly positively regulates guanyl-nucleotide exchange factor activity) PMID:8479536; IDA (has input Sos1) PMID:9199344; IDA (part of B cell receptor signaling pathway; directly positively regulates guanyl-nucleotide exchange factor activity) PMID:9199344; 3 more
- Tns3 (tensin 3): enables, IDA PMID:27505886
